# PMC7668098-pnas.2011884117.sd16.xlsx-Glu Conc Rh-down GREs Genes-Genename

Organism: Homo sapiens
Source: Enrichr library Rummagene signatures
Set type: gene sets mined from supplementary tables of open-access papers
Resource: https://rummagene.com/

Labelled down (370):
NDRG1, CCDC158, SUSD1, HEMK2, HS3ST4, SMIM10, PTGR1, PICK1, ENPEP, ANKRD7, CALCRL, PRRX1, NOAZFP, CREG2, FAM86B1, ACAD9, EDNRA, WDR18, INCENP, TGFBR3, PYGL, PKD2L1, SLC29A3, DLEU7, CHRDL1,
MCM3, AKR7A2, LEPR, HMGB2, WNT2B, LOXL2, INSM1, CAPN13, PRCP, LRRC2, UNC5B, HMGCS1, NOX4, GAS6, MRPS30, SLC26A8, SPIDR, TMEM44, ART3, POPDC3, RAD18, ABCC12, DNAJC5G, CYTH1, BID,
BOC, TPBG, EAF2, MIS18BP1, CMSS1, NDUFB4, UQCR10, MCTP2, CCDC80, MTBP, ASAH1, MSANTD4, MLH1, DNAH14, C2CD4C, IMPG2, PEG3, LMCD1, COA5, COL5A2, KLC1, FBXO44, PDPN, LRRC3, CBS,
MSMO1, ARHGEF28, RPS15, FAS, LYPD6, FADS6, DNAH7, ASIC3, SLC9A2, CYP1A1, EFHD2, PKD1L1, DNAAF11, PTPN22, AVEN, PARD6G, HMGB1, ABCB8, TRIM47, CRHR2, UROC1, FSIP1, MNDA, VEPH1, NIPSNAP3B,
MTUS1, SLC12A8, VILL, NEB, OTULINL, LIPH, GOLT1B, PTK7, BDH1, CENPP, ADAM20, CHAF1A, STPG1, CSTPP1, CALN1, CEBPD, TRIM58, WBP2NL, XKR8, FBXW5, UCP3, HSPB8, EHHADH, TTLL6, AFAP1L2,
DSE, NFYC, PPDPF, ETS1, PPARG, EEF2KMT, CCDC3, IL16, BAG3, SCRG1, WARS1, ARHGAP25, PHYKPL, RAB7B, PDZRN3, RFX8, POU3F4, CCZ1B, MKKS, HPS1, CD83, CYP1B1, ALDH9A1, SLC7A5, ACOT12,
CDHR1, FBXO2, FAM185A, ZC3H8, GRID2IP, CASP7, NEDD9, TOX2, ARHGEF26, CDCA7, MRPS18C, SNCA, OTUD1, BUB3, HAS1, CAT, RCL1, CYP2E1, COL2A1, SMIM10L2A, ST6GALNAC3, COL28A1, SLC17A8, GARIN1A, GDF10,
RELN, TMIE, STMN4, PYHIN1, SLC30A10, DHX34, FEZ2, MINAR1, CFAP44, COX15, NIBAN2, CEACAM19, PIWIL4, TRIM35, SMIM10L2B, FGD5, MYBPC1, FAM162B, PTH2R, FAM110B, CUZD1, RNASEL, DKK2, TMEM232, ZNF469,
CPS1, RPL38, ADPRHL1, OBSCN, PLS1, AAMDC, AKR7A3, SLC5A12, FAM86B2, GAS2L3, PYROXD2, BUD31, CCDC152, ZBBX, ABCG8, KLHL14, SCHIP1, PDE6B, BCO2, CARTPT, TOX3, GIPC1, CREB3L1, LRRC20, WDR75,
PRKD2, BCAR3, CCDC175, CPOX, ODAD2, PRMT8, LSM8, TDRD9, EPB41L4A, RPL39L, CHRNA4, NUP42, NT5E, SEMA5B, CRLF1, DRAXIN, TEX26, POSTN, ABRACL, LAMC3, KCNJ8, IRAG2, COL5A3, PARP14, STX2,
THBS4, CFAP161, HDDC2, MRPS27, USP44, RILPL2, PLAC8L1, ZIC1, TTC34, MMS22L, ARHGAP18, GLIS1, WIPI1, RASSF2, FAM174A, COL18A1, MTAP, FGF5, SLC38A11, DEPDC1, GJC1, PRLHR, USH2A, EPCAM, CROT,
TBCA, MYO18B, BAALC, MIPOL1, MTX3, ADGRA2, LHPP, MED9, STAT4, CDC25B, IKBKE, KIF15, CRISPLD2, SH3BGRL, HSD17B14, NLRP3, NINL, ARHGAP19, PRKCD, FAM161A, SHF, SYNPO2, PRELID2, HUNK, MESP1,
S100A6, KPNA2, CUBN, ADAMTS9, AKR7L, MON1B, LRRK1, LPIN3, ASAP3, GOLGA7B, SARDH, DNASE1, GPC5, NUP35, CARD11, PWWP3B, GLDC, TMEM182, ALS2CL, PTP4A3, PSD4, SLIT2, ACSS1, ADHFE1, CD226,
MYH3, XKR9, TMEM9, POLE, SMOC1, CACHD1, TM2D3, PRDX1, ENTPD6, HPSE, ACAA1, KCNQ4, NIPSNAP3A, CCDC68, EFCAB6, SERPINF1, FZD6, LRRIQ1, REC8, LRRFIP2, ERAP1, DNALI1, PALLD, MYO3B, CCZ1,
CTSZ, SYF2, DDIT4L, ASS1, PTH1R, TMEM200C, DLX5, SERPINB6, GPR55, FICD, VSTM2A, CRTAM, NOS2, KCNJ16, RPAP2, PI15, SCNN1G, IGFBP3, ADGRA3, SKOR1

Study: PMC7668098
